Organism: Homo sapiens
Source: Enrichr library lncHUB lncRNA Co-Expression
Set type: genes whose expression correlates most with the named gene across public RNA-seq samples
Resource: https://amp.pharm.mssm.edu/lnchub/

Genes (100):
- AGBL5 (AGBL carboxypeptidase 5)
- AHDC1 (AT-hook DNA binding motif containing 1)
- ASB12 (ankyrin repeat and SOCS box containing 12)
- ATN1 (atrophin 1)
- BCAM (basal cell adhesion molecule (Lutheran blood group))
- BLACAT1 (BLACAT1 overlapping LEMD1 locus)
- C2orf68 (chromosome 2 open reading frame 68)
- CCDC102A (coiled-coil domain containing 102A)
- CCDC8 (coiled-coil domain containing 8 subunit of 3M complex)
- CEP164 (centrosomal protein 164)
- CIC (capicua transcriptional repressor)
- CLK2 (CDC like kinase 2)
- CRTC2 (CREB regulated transcription coactivator 2)
- CTF1 (cardiotrophin 1)
- CTXN1 (cortexin 1)
- CUL7 (cullin 7)
- DIPK1B (divergent protein kinase domain 1B)
- DOK7 (docking protein 7)
- DRC11 (dynein regulatory complex subunit 11)
- DYRK1B (dual specificity tyrosine phosphorylation regulated kinase 1B)
- EHMT2 (euchromatic histone lysine methyltransferase 2)
- EMX2 (empty spiracles homeobox 2)
- EPOR (erythropoietin receptor)
- FAM171A2 (family with sequence similarity 171 member A2)
- FGF18 (fibroblast growth factor 18)
- FGFRL1 (fibroblast growth factor receptor like 1)
- FOXO6 (forkhead box O6)
- FSD2 (fibronectin type III and SPRY domain containing 2)
- FZD2 (frizzled class receptor 2)
- GAL3ST3 (galactose-3-O-sulfotransferase 3)
- GLI4 (GLI family zinc finger 4)
- HDAC7 (histone deacetylase 7)
- INO80B-WBP1 (INO80B-WBP1 readthrough (NMD candidate))
- INTS3 (integrator complex subunit 3)
- IQCN (IQ motif containing N)
- ISYNA1 (inositol-3-phosphate synthase 1)
- KCNC3 (potassium voltage-gated channel subfamily C member 3)
- KCNK15 (potassium two pore domain channel subfamily K member 15)
- KCTD1 (potassium channel tetramerization domain containing 1)
- KLHL14 (kelch like family member 14)
- LAMA5 (laminin subunit alpha 5)
- LCN12 (lipocalin 12)
- LDB1 (LIM domain binding 1)
- LZTS2 (leucine zipper tumor suppressor 2)
- MAPK15 (mitogen-activated protein kinase 15)
- MEIS1 (Meis homeobox 1)
- MORN1 (MORN repeat containing 1)
- NAB2 (NGFI-A binding protein 2)
- NFYC (nuclear transcription factor Y subunit gamma)
- NR2F6 (nuclear receptor subfamily 2 group F member 6)
- NUDT17 (nudix hydrolase 17)
- OBSCN (obscurin, cytoskeletal calmodulin and titin-interacting RhoGEF)
- OBSL1 (obscurin like cytoskeletal adaptor 1)
- PAX8 (paired box 8)
- PBX2 (PBX homeobox 2)
- PCNX2 (pecanex 2)
- PLAG1 (PLAG1 zinc finger)
- PLEKHG4B (pleckstrin homology and RhoGEF domain containing G4B)
- POGZ (pogo transposable element derived with ZNF domain)
- PPP1R3A (protein phosphatase 1 regulatory subunit 3A)
- PRDM11 (PR/SET domain 11)
- PRPF40B (pre-mRNA processing factor 40B)
- PRSS45P (serine protease 45, pseudogene)
- RABL2A (RAB, member of RAS oncogene family like 2A)
- RAPGEF3 (Rap guanine nucleotide exchange factor 3)
- RFX1 (regulatory factor X1)
- RGL3 (ral guanine nucleotide dissociation stimulator like 3)
- RHPN1 (rhophilin Rho GTPase binding protein 1)
- RPRD2 (regulation of nuclear pre-mRNA domain containing 2)
- SETDB1 (SET domain bifurcated histone lysine methyltransferase 1)
- SIX5 (SIX homeobox 5)
- SLC25A29 (solute carrier family 25 member 29)
- SMTNL1 (smoothelin like 1)
- SOX12 (SRY-box transcription factor 12)
- SOX17 (SRY-box transcription factor 17)
- SPACA6 (sperm acrosome associated 6)
- TBX19 (T-box transcription factor 19)
- TMEM39B (transmembrane protein 39B)
- TRIM17 (tripartite motif containing 17)
- TTC34 (tetratricopeptide repeat domain 34)
- UBAP2L (ubiquitin associated protein 2 like)
- UCP3 (uncoupling protein 3)
- USP21 (ubiquitin specific peptidase 21)
- VPS72 (vacuolar protein sorting 72 homolog)
- WBP1 (WW domain binding protein 1)
- WT1 (WT1 transcription factor)
- WTIP (WT1 interacting protein)
- ZBTB46 (zinc finger and BTB domain containing 46)
- ZMYM3 (zinc finger MYM-type containing 3)
- ZNF16 (zinc finger protein 16)
- ZNF250 (zinc finger protein 250)
- ZNF251 (zinc finger protein 251)
- ZNF362 (zinc finger protein 362)
- ZNF467 (zinc finger protein 467)
- ZNF496 (zinc finger protein 496)
- ZNF503 (zinc finger protein 503)
- ZNF579 (zinc finger protein 579)
- ZNF618 (zinc finger protein 618)
- ZNF687 (zinc finger protein 687)
- ZNF692 (zinc finger protein 692)

Gene set: OBSCN-AS1
